GO0033081 regulation of t cell differentiation in thymus
Mus musculus, miEAA, miRWalk GO mature

microRNAs (7):
- mmu-miR-141-3p
- mmu-miR-200a-3p
- mmu-miR-200b-3p
- mmu-miR-200c-3p
- mmu-miR-324-3p
- mmu-miR-429-3p
- mmu-miR-758-3p
